Organism: Mus musculus
Source: Alliance of Genome Resources disease annotations
Evidence codes: IEA electronic annotation

Associated genes (1):
- Trpm4 (transient receptor potential cation channel, subfamily M, member 4): implicated via orthology, IEA based on TRPM4 (Hsa)

Disease: progressive familial heart block type IB
A progressive familial heart block characterized by that has material basis in heterozygous mutation in the TRPM4 gene on chromosome 19q13.
Identifier: DOID:0111076
Synonyms: PFHB1B; PFHBIB; progressive familial heart block type 1B
Parent terms: is a autosomal dominant disease; is a Progressive Familial Heart Block Type I
